familial long QT syndrome
Homo sapiens, GenCC gene-disease validity submissions

Identifier: MONDO:0019171

Genes (2):
- CALM3 (calmodulin 3): definitive (autosomal dominant, G2P) PMID:23388215 PMID:26969752
- TRDN (triadin): strong (autosomal recessive, G2P) PMID:22422768 PMID:25922419
